Organism: Homo sapiens
Source: KEA3, Cheng.PPI library
Content: binding partners compiled by Cheng and colleagues

Interacting proteins (11):
BABAM1 BCL2L14 CDC25B CDC5L EIF2S1 H1-5 LMNB1 MBP PPP1R8 STK16 ZNF622

Kinase: MELK (maternal embryonic leucine zipper kinase)
